GO term: GABA catabolic process
Species: Candida dubliniensis CD36
Database: Gene Ontology annotations
Description: The chemical reactions and pathways resulting in the breakdown of gamma-aminobutyric acid (GABA).
Identifier: GO:0009450
Synonyms: 4-aminobutanoate catabolic process; 4-aminobutanoate catabolism; 4-aminobutyrate catabolic process; 4-aminobutyrate catabolism; GABA catabolism; gamma-aminobutyric acid breakdown
Parent terms: is a amino acid catabolic process; is a non-proteinogenic amino acid catabolic process
Aspect: biological process
Evidence codes: IEA electronic annotation

Genes annotated directly (1):
- UGA11 (Uga11p): acts upstream of or within, IEA
